Disease: 46,XY gonadal dysgenesis-motor and sensory neuropathy syndrome
Species: Homo sapiens
Database: GenCC gene-disease validity submissions
Identifier: MONDO:0011766

Genes (1):
- DHH (desert hedgehog signaling molecule): strong (autosomal recessive, Labcorp Genetics (formerly Invitae)) PMID:7985023 PMID:8805249; supportive (autosomal recessive, Orphanet) PMID:11017805; strong (autosomal recessive, PanelApp Australia) PMID:11017805 PMID:29471294
